Coronavirus disease - COVID-19 (part 2 of 2)
Homo sapiens, miEAA, KEGG mature

microRNAs, continued:
hsa-miR-4716-5p, hsa-miR-4717-3p, hsa-miR-4717-5p, hsa-miR-4718, hsa-miR-4719, hsa-miR-4720-3p, hsa-miR-4720-5p, hsa-miR-4722-3p, hsa-miR-4722-5p, hsa-miR-4723-3p, hsa-miR-4724-5p, hsa-miR-4725-3p, hsa-miR-4725-5p, hsa-miR-4726-3p, hsa-miR-4726-5p, hsa-miR-4727-5p, hsa-miR-4728-5p, hsa-miR-4729, hsa-miR-4730, hsa-miR-4731-3p, hsa-miR-4731-5p, hsa-miR-4733-3p, hsa-miR-4735-3p, hsa-miR-4735-5p, hsa-miR-4736,
hsa-miR-4737, hsa-miR-4738-3p, hsa-miR-4739, hsa-miR-4740-3p, hsa-miR-4740-5p, hsa-miR-4741, hsa-miR-4742-3p, hsa-miR-4742-5p, hsa-miR-4743-3p, hsa-miR-4743-5p, hsa-miR-4746-3p, hsa-miR-4747-5p, hsa-miR-4748, hsa-miR-4749-3p, hsa-miR-4751, hsa-miR-4753-3p, hsa-miR-4755-3p, hsa-miR-4756-3p, hsa-miR-4756-5p, hsa-miR-4757-5p, hsa-miR-4759, hsa-miR-4761-3p, hsa-miR-4761-5p, hsa-miR-4762-3p, hsa-miR-4762-5p,
hsa-miR-4763-3p, hsa-miR-4763-5p, hsa-miR-4766-3p, hsa-miR-4766-5p, hsa-miR-4767, hsa-miR-4768-3p, hsa-miR-4768-5p, hsa-miR-4769-3p, hsa-miR-4769-5p, hsa-miR-4770, hsa-miR-4771, hsa-miR-4772-3p, hsa-miR-4773, hsa-miR-4774-3p, hsa-miR-4774-5p, hsa-miR-4775, hsa-miR-4777-5p, hsa-miR-4778-3p, hsa-miR-4778-5p, hsa-miR-4779, hsa-miR-4780, hsa-miR-4781-3p, hsa-miR-4782-3p, hsa-miR-4782-5p, hsa-miR-4783-5p,
hsa-miR-4784, hsa-miR-4786-3p, hsa-miR-4786-5p, hsa-miR-4787-3p, hsa-miR-4789-3p, hsa-miR-4789-5p, hsa-miR-4793-3p, hsa-miR-4793-5p, hsa-miR-4794, hsa-miR-4795-3p, hsa-miR-4795-5p, hsa-miR-4796-3p, hsa-miR-4797-3p, hsa-miR-4797-5p, hsa-miR-4798-3p, hsa-miR-4799-3p, hsa-miR-4801, hsa-miR-4802-3p, hsa-miR-4802-5p, hsa-miR-4803, hsa-miR-4804-3p, hsa-miR-483-3p, hsa-miR-483-5p, hsa-miR-484, hsa-miR-485-3p,
hsa-miR-485-5p, hsa-miR-486-3p, hsa-miR-486-5p, hsa-miR-487a-3p, hsa-miR-488-3p, hsa-miR-488-5p, hsa-miR-490-3p, hsa-miR-490-5p, hsa-miR-491-5p, hsa-miR-493-3p, hsa-miR-493-5p, hsa-miR-494-3p, hsa-miR-494-5p, hsa-miR-495-3p, hsa-miR-495-5p, hsa-miR-496, hsa-miR-497-3p, hsa-miR-497-5p, hsa-miR-498-5p, hsa-miR-4999-5p, hsa-miR-499a-3p, hsa-miR-499a-5p, hsa-miR-499b-3p, hsa-miR-499b-5p, hsa-miR-5000-3p,
hsa-miR-5000-5p, hsa-miR-5001-3p, hsa-miR-5002-5p, hsa-miR-5003-3p, hsa-miR-5003-5p, hsa-miR-5004-5p, hsa-miR-5006-5p, hsa-miR-5007-5p, hsa-miR-5008-3p, hsa-miR-5008-5p, hsa-miR-5009-3p, hsa-miR-500a-3p, hsa-miR-500a-5p, hsa-miR-500b-3p, hsa-miR-501-3p, hsa-miR-501-5p, hsa-miR-5010-3p, hsa-miR-5010-5p, hsa-miR-5011-5p, hsa-miR-502-3p, hsa-miR-502-5p, hsa-miR-503-3p, hsa-miR-503-5p, hsa-miR-504-3p, hsa-miR-504-5p,
hsa-miR-5047, hsa-miR-505-3p, hsa-miR-505-5p, hsa-miR-506-3p, hsa-miR-506-5p, hsa-miR-507, hsa-miR-508-3p, hsa-miR-508-5p, hsa-miR-5087, hsa-miR-5088-3p, hsa-miR-5089-3p, hsa-miR-5089-5p, hsa-miR-509-3-5p, hsa-miR-509-5p, hsa-miR-5093, hsa-miR-510-3p, hsa-miR-510-5p, hsa-miR-511-3p, hsa-miR-511-5p, hsa-miR-512-3p, hsa-miR-512-5p, hsa-miR-513a-3p, hsa-miR-513a-5p, hsa-miR-513b-3p, hsa-miR-513b-5p,
hsa-miR-513c-3p, hsa-miR-513c-5p, hsa-miR-514a-5p, hsa-miR-514b-5p, hsa-miR-515-5p, hsa-miR-516a-3p, hsa-miR-516b-3p, hsa-miR-516b-5p, hsa-miR-517-5p, hsa-miR-5186, hsa-miR-5187-5p, hsa-miR-5189-5p, hsa-miR-518a-5p, hsa-miR-518c-5p, hsa-miR-518d-5p, hsa-miR-518e-5p, hsa-miR-518f-5p, hsa-miR-5190, hsa-miR-5192, hsa-miR-5193, hsa-miR-5194, hsa-miR-5195-3p, hsa-miR-5196-3p, hsa-miR-5196-5p, hsa-miR-5197-3p,
hsa-miR-5197-5p, hsa-miR-519a-3p, hsa-miR-519a-5p, hsa-miR-519b-3p, hsa-miR-519b-5p, hsa-miR-519c-3p, hsa-miR-519c-5p, hsa-miR-519d-3p, hsa-miR-519d-5p, hsa-miR-519e-5p, hsa-miR-520a-3p, hsa-miR-520a-5p, hsa-miR-520b-3p, hsa-miR-520c-3p, hsa-miR-520c-5p, hsa-miR-520d-3p, hsa-miR-520d-5p, hsa-miR-520e-3p, hsa-miR-520f-3p, hsa-miR-520g-3p, hsa-miR-520h, hsa-miR-522-5p, hsa-miR-523-5p, hsa-miR-524-5p, hsa-miR-525-5p,
hsa-miR-526a-5p, hsa-miR-526b-3p, hsa-miR-526b-5p, hsa-miR-527, hsa-miR-532-3p, hsa-miR-532-5p, hsa-miR-539-5p, hsa-miR-541-3p, hsa-miR-542-3p, hsa-miR-542-5p, hsa-miR-543, hsa-miR-544a, hsa-miR-544b, hsa-miR-545-3p, hsa-miR-548a-3p, hsa-miR-548a-5p, hsa-miR-548ab, hsa-miR-548ac, hsa-miR-548ad-5p, hsa-miR-548ae-3p, hsa-miR-548ae-5p, hsa-miR-548ag, hsa-miR-548ah-3p, hsa-miR-548ah-5p, hsa-miR-548ai,
hsa-miR-548aj-3p, hsa-miR-548aj-5p, hsa-miR-548ak, hsa-miR-548am-3p, hsa-miR-548am-5p, hsa-miR-548an, hsa-miR-548ap-5p, hsa-miR-548aq-3p, hsa-miR-548aq-5p, hsa-miR-548ar-3p, hsa-miR-548ar-5p, hsa-miR-548as-5p, hsa-miR-548at-3p, hsa-miR-548at-5p, hsa-miR-548au-3p, hsa-miR-548au-5p, hsa-miR-548av-3p, hsa-miR-548av-5p, hsa-miR-548aw, hsa-miR-548ay-3p, hsa-miR-548ay-5p, hsa-miR-548az-3p, hsa-miR-548b-5p, hsa-miR-548ba, hsa-miR-548bb-3p,
hsa-miR-548bb-5p, hsa-miR-548c-3p, hsa-miR-548c-5p, hsa-miR-548d-3p, hsa-miR-548d-5p, hsa-miR-548e-3p, hsa-miR-548e-5p, hsa-miR-548f-3p, hsa-miR-548f-5p, hsa-miR-548g-3p, hsa-miR-548g-5p, hsa-miR-548h-3p, hsa-miR-548h-5p, hsa-miR-548i, hsa-miR-548j-3p, hsa-miR-548j-5p, hsa-miR-548k, hsa-miR-548l, hsa-miR-548m, hsa-miR-548n, hsa-miR-548o-3p, hsa-miR-548o-5p, hsa-miR-548p, hsa-miR-548s, hsa-miR-548v,
hsa-miR-548w, hsa-miR-548x-3p, hsa-miR-548x-5p, hsa-miR-548y, hsa-miR-548z, hsa-miR-550a-3p, hsa-miR-550b-2-5p, hsa-miR-552-3p, hsa-miR-552-5p, hsa-miR-556-3p, hsa-miR-556-5p, hsa-miR-557, hsa-miR-5571-3p, hsa-miR-5571-5p, hsa-miR-5572, hsa-miR-558, hsa-miR-5580-3p, hsa-miR-5580-5p, hsa-miR-5581-3p, hsa-miR-5581-5p, hsa-miR-5582-3p, hsa-miR-5582-5p, hsa-miR-5584-5p, hsa-miR-5586-3p, hsa-miR-5586-5p,
hsa-miR-5587-5p, hsa-miR-5588-3p, hsa-miR-5588-5p, hsa-miR-5589-3p, hsa-miR-5589-5p, hsa-miR-559, hsa-miR-5590-3p, hsa-miR-5591-3p, hsa-miR-5591-5p, hsa-miR-561-5p, hsa-miR-562, hsa-miR-564, hsa-miR-567, hsa-miR-5680, hsa-miR-5681a, hsa-miR-5681b, hsa-miR-5683, hsa-miR-5685, hsa-miR-5688, hsa-miR-5690, hsa-miR-5691, hsa-miR-5692a, hsa-miR-5693, hsa-miR-5695, hsa-miR-5696,
hsa-miR-5697, hsa-miR-5698, hsa-miR-5699-3p, hsa-miR-570-3p, hsa-miR-570-5p, hsa-miR-5702, hsa-miR-5703, hsa-miR-5704, hsa-miR-5706, hsa-miR-573, hsa-miR-574-3p, hsa-miR-574-5p, hsa-miR-575, hsa-miR-576-5p, hsa-miR-578, hsa-miR-5787, hsa-miR-579-3p, hsa-miR-580-3p, hsa-miR-581, hsa-miR-582-5p, hsa-miR-583, hsa-miR-584-5p, hsa-miR-585-3p, hsa-miR-585-5p, hsa-miR-586,
hsa-miR-588, hsa-miR-589-3p, hsa-miR-590-3p, hsa-miR-591, hsa-miR-592, hsa-miR-593-3p, hsa-miR-596, hsa-miR-599, hsa-miR-603, hsa-miR-605-3p, hsa-miR-605-5p, hsa-miR-607, hsa-miR-6071, hsa-miR-6073, hsa-miR-6074, hsa-miR-6077, hsa-miR-608, hsa-miR-6080, hsa-miR-6081, hsa-miR-6083, hsa-miR-6085, hsa-miR-6086, hsa-miR-6088, hsa-miR-6089, hsa-miR-609,
hsa-miR-6090, hsa-miR-612, hsa-miR-6126, hsa-miR-6127, hsa-miR-6128, hsa-miR-6129, hsa-miR-613, hsa-miR-6130, hsa-miR-6131, hsa-miR-6133, hsa-miR-6134, hsa-miR-615-3p, hsa-miR-615-5p, hsa-miR-616-5p, hsa-miR-618, hsa-miR-619-3p, hsa-miR-619-5p, hsa-miR-620, hsa-miR-622, hsa-miR-623, hsa-miR-624-3p, hsa-miR-624-5p, hsa-miR-625-5p, hsa-miR-627-3p, hsa-miR-627-5p,
hsa-miR-628-5p, hsa-miR-629-3p, hsa-miR-630, hsa-miR-632, hsa-miR-633, hsa-miR-634, hsa-miR-635, hsa-miR-636, hsa-miR-637, hsa-miR-640, hsa-miR-641, hsa-miR-642a-3p, hsa-miR-642a-5p, hsa-miR-642b-3p, hsa-miR-642b-5p, hsa-miR-643, hsa-miR-644a, hsa-miR-646, hsa-miR-647, hsa-miR-648, hsa-miR-649, hsa-miR-6499-3p, hsa-miR-6499-5p, hsa-miR-650, hsa-miR-6500-3p,
hsa-miR-6501-3p, hsa-miR-6501-5p, hsa-miR-6502-3p, hsa-miR-6502-5p, hsa-miR-6504-3p, hsa-miR-6504-5p, hsa-miR-6506-5p, hsa-miR-6507-3p, hsa-miR-6508-3p, hsa-miR-6508-5p, hsa-miR-6509-3p, hsa-miR-6509-5p, hsa-miR-651-3p, hsa-miR-651-5p, hsa-miR-6510-3p, hsa-miR-6511a-3p, hsa-miR-6511a-5p, hsa-miR-6511b-3p, hsa-miR-6511b-5p, hsa-miR-6512-3p, hsa-miR-6513-5p, hsa-miR-6514-3p, hsa-miR-6514-5p, hsa-miR-6515-3p, hsa-miR-6516-5p,
hsa-miR-652-3p, hsa-miR-653-5p, hsa-miR-654-5p, hsa-miR-655-3p, hsa-miR-655-5p, hsa-miR-657, hsa-miR-658, hsa-miR-659-3p, hsa-miR-659-5p, hsa-miR-660-3p, hsa-miR-661, hsa-miR-662, hsa-miR-663a, hsa-miR-663b, hsa-miR-664a-3p, hsa-miR-664a-5p, hsa-miR-664b-3p, hsa-miR-665, hsa-miR-668-3p, hsa-miR-670-3p, hsa-miR-671-5p, hsa-miR-6715a-3p, hsa-miR-6715b-3p, hsa-miR-6716-5p, hsa-miR-6717-5p,
hsa-miR-6719-3p, hsa-miR-6720-3p, hsa-miR-6720-5p, hsa-miR-6721-5p, hsa-miR-6722-3p, hsa-miR-6722-5p, hsa-miR-6726-3p, hsa-miR-6726-5p, hsa-miR-6727-3p, hsa-miR-6728-3p, hsa-miR-6729-3p, hsa-miR-6729-5p, hsa-miR-6730-3p, hsa-miR-6730-5p, hsa-miR-6731-3p, hsa-miR-6731-5p, hsa-miR-6732-3p, hsa-miR-6733-5p, hsa-miR-6734-3p, hsa-miR-6734-5p, hsa-miR-6735-5p, hsa-miR-6736-3p, hsa-miR-6736-5p, hsa-miR-6737-3p, hsa-miR-6737-5p,
hsa-miR-6738-3p, hsa-miR-6738-5p, hsa-miR-6739-5p, hsa-miR-6740-3p, hsa-miR-6741-3p, hsa-miR-6742-3p, hsa-miR-6743-3p, hsa-miR-6744-3p, hsa-miR-6745, hsa-miR-6746-5p, hsa-miR-6747-3p, hsa-miR-6747-5p, hsa-miR-6748-5p, hsa-miR-6749-3p, hsa-miR-675-5p, hsa-miR-6751-3p, hsa-miR-6752-3p, hsa-miR-6754-3p, hsa-miR-6754-5p, hsa-miR-6755-3p, hsa-miR-6756-3p, hsa-miR-6756-5p, hsa-miR-6757-3p, hsa-miR-6758-5p, hsa-miR-6759-3p,
hsa-miR-676-3p, hsa-miR-6760-3p, hsa-miR-6760-5p, hsa-miR-6761-5p, hsa-miR-6762-3p, hsa-miR-6763-3p, hsa-miR-6763-5p, hsa-miR-6764-3p, hsa-miR-6764-5p, hsa-miR-6765-3p, hsa-miR-6765-5p, hsa-miR-6766-5p, hsa-miR-6768-3p, hsa-miR-6769a-3p, hsa-miR-6769a-5p, hsa-miR-6769b-3p, hsa-miR-6769b-5p, hsa-miR-6770-5p, hsa-miR-6771-3p, hsa-miR-6771-5p, hsa-miR-6772-3p, hsa-miR-6772-5p, hsa-miR-6773-3p, hsa-miR-6774-5p, hsa-miR-6776-3p,
hsa-miR-6776-5p, hsa-miR-6777-3p, hsa-miR-6777-5p, hsa-miR-6778-3p, hsa-miR-6778-5p, hsa-miR-6779-5p, hsa-miR-6780a-3p, hsa-miR-6780a-5p, hsa-miR-6780b-3p, hsa-miR-6780b-5p, hsa-miR-6781-3p, hsa-miR-6782-5p, hsa-miR-6783-3p, hsa-miR-6783-5p, hsa-miR-6784-5p, hsa-miR-6785-5p, hsa-miR-6786-3p, hsa-miR-6787-3p, hsa-miR-6787-5p, hsa-miR-6788-5p, hsa-miR-6789-3p, hsa-miR-6790-3p, hsa-miR-6791-3p, hsa-miR-6791-5p, hsa-miR-6792-3p,
hsa-miR-6792-5p, hsa-miR-6795-3p, hsa-miR-6795-5p, hsa-miR-6796-3p, hsa-miR-6797-5p, hsa-miR-6798-5p, hsa-miR-6799-5p, hsa-miR-6800-3p, hsa-miR-6800-5p, hsa-miR-6801-3p, hsa-miR-6801-5p, hsa-miR-6802-3p, hsa-miR-6804-5p, hsa-miR-6805-3p, hsa-miR-6805-5p, hsa-miR-6806-3p, hsa-miR-6806-5p, hsa-miR-6807-3p, hsa-miR-6807-5p, hsa-miR-6808-3p, hsa-miR-6808-5p, hsa-miR-6809-3p, hsa-miR-6809-5p, hsa-miR-6810-3p, hsa-miR-6810-5p,
hsa-miR-6811-3p, hsa-miR-6811-5p, hsa-miR-6812-3p, hsa-miR-6812-5p, hsa-miR-6813-3p, hsa-miR-6813-5p, hsa-miR-6814-5p, hsa-miR-6816-3p, hsa-miR-6816-5p, hsa-miR-6817-3p, hsa-miR-6817-5p, hsa-miR-6818-3p, hsa-miR-6818-5p, hsa-miR-6819-3p, hsa-miR-6819-5p, hsa-miR-6820-3p, hsa-miR-6820-5p, hsa-miR-6821-3p, hsa-miR-6821-5p, hsa-miR-6822-3p, hsa-miR-6823-3p, hsa-miR-6823-5p, hsa-miR-6824-3p, hsa-miR-6825-5p, hsa-miR-6826-3p,
hsa-miR-6827-3p, hsa-miR-6827-5p, hsa-miR-6828-3p, hsa-miR-6828-5p, hsa-miR-6829-3p, hsa-miR-6830-3p, hsa-miR-6830-5p, hsa-miR-6831-3p, hsa-miR-6831-5p, hsa-miR-6832-3p, hsa-miR-6832-5p, hsa-miR-6833-3p, hsa-miR-6834-5p, hsa-miR-6836-3p, hsa-miR-6837-3p, hsa-miR-6837-5p, hsa-miR-6838-5p, hsa-miR-6840-3p, hsa-miR-6842-3p, hsa-miR-6844, hsa-miR-6845-3p, hsa-miR-6846-3p, hsa-miR-6846-5p, hsa-miR-6847-3p, hsa-miR-6847-5p,
hsa-miR-6848-5p, hsa-miR-6849-3p, hsa-miR-6851-3p, hsa-miR-6851-5p, hsa-miR-6852-5p, hsa-miR-6853-3p, hsa-miR-6853-5p, hsa-miR-6854-3p, hsa-miR-6855-5p, hsa-miR-6856-3p, hsa-miR-6856-5p, hsa-miR-6857-3p, hsa-miR-6857-5p, hsa-miR-6858-3p, hsa-miR-6858-5p, hsa-miR-6859-3p, hsa-miR-6859-5p, hsa-miR-6860, hsa-miR-6862-5p, hsa-miR-6864-3p, hsa-miR-6865-3p, hsa-miR-6866-3p, hsa-miR-6866-5p, hsa-miR-6867-3p, hsa-miR-6867-5p,
hsa-miR-6868-3p, hsa-miR-6868-5p, hsa-miR-6869-5p, hsa-miR-6871-3p, hsa-miR-6871-5p, hsa-miR-6872-3p, hsa-miR-6873-3p, hsa-miR-6873-5p, hsa-miR-6875-3p, hsa-miR-6875-5p, hsa-miR-6876-5p, hsa-miR-6877-3p, hsa-miR-6878-3p, hsa-miR-6878-5p, hsa-miR-6879-5p, hsa-miR-6880-5p, hsa-miR-6881-3p, hsa-miR-6882-3p, hsa-miR-6882-5p, hsa-miR-6883-3p, hsa-miR-6883-5p, hsa-miR-6884-5p, hsa-miR-6885-3p, hsa-miR-6885-5p, hsa-miR-6886-3p,
hsa-miR-6887-3p, hsa-miR-6887-5p, hsa-miR-6888-3p, hsa-miR-6888-5p, hsa-miR-6889-3p, hsa-miR-6890-3p, hsa-miR-6890-5p, hsa-miR-6891-5p, hsa-miR-6892-3p, hsa-miR-6893-3p, hsa-miR-6893-5p, hsa-miR-6894-3p, hsa-miR-6894-5p, hsa-miR-6895-3p, hsa-miR-7-1-3p, hsa-miR-7-2-3p, hsa-miR-7-5p, hsa-miR-708-5p, hsa-miR-7106-5p, hsa-miR-7107-5p, hsa-miR-7108-5p, hsa-miR-7110-3p, hsa-miR-7111-3p, hsa-miR-7112-3p, hsa-miR-7113-3p,
hsa-miR-7113-5p, hsa-miR-7150, hsa-miR-7151-3p, hsa-miR-7152-5p, hsa-miR-7154-3p, hsa-miR-7154-5p, hsa-miR-7155-5p, hsa-miR-7156-3p, hsa-miR-7157-3p, hsa-miR-7157-5p, hsa-miR-7158-3p, hsa-miR-7158-5p, hsa-miR-7159-3p, hsa-miR-7159-5p, hsa-miR-7160-5p, hsa-miR-7161-3p, hsa-miR-7162-3p, hsa-miR-7162-5p, hsa-miR-744-3p, hsa-miR-744-5p, hsa-miR-7515, hsa-miR-758-3p, hsa-miR-758-5p, hsa-miR-760, hsa-miR-764,
hsa-miR-765, hsa-miR-766-3p, hsa-miR-766-5p, hsa-miR-767-3p, hsa-miR-767-5p, hsa-miR-769-3p, hsa-miR-769-5p, hsa-miR-770-5p, hsa-miR-7703, hsa-miR-7704, hsa-miR-7843-3p, hsa-miR-7843-5p, hsa-miR-7844-5p, hsa-miR-7847-3p, hsa-miR-7851-3p, hsa-miR-7852-3p, hsa-miR-7854-3p, hsa-miR-7855-5p, hsa-miR-7856-5p, hsa-miR-7973, hsa-miR-7974, hsa-miR-7975, hsa-miR-7977, hsa-miR-802, hsa-miR-8052,
hsa-miR-8053, hsa-miR-8054, hsa-miR-8055, hsa-miR-8056, hsa-miR-8057, hsa-miR-8059, hsa-miR-8060, hsa-miR-8063, hsa-miR-8064, hsa-miR-8065, hsa-miR-8067, hsa-miR-8068, hsa-miR-8069, hsa-miR-8070, hsa-miR-8071, hsa-miR-8072, hsa-miR-8073, hsa-miR-8075, hsa-miR-8076, hsa-miR-8077, hsa-miR-8080, hsa-miR-8081, hsa-miR-8082, hsa-miR-8083, hsa-miR-8084,
hsa-miR-8085, hsa-miR-8087, hsa-miR-8485, hsa-miR-873-3p, hsa-miR-873-5p, hsa-miR-874-3p, hsa-miR-874-5p, hsa-miR-875-3p, hsa-miR-875-5p, hsa-miR-876-3p, hsa-miR-876-5p, hsa-miR-877-3p, hsa-miR-877-5p, hsa-miR-887-3p, hsa-miR-887-5p, hsa-miR-888-3p, hsa-miR-888-5p, hsa-miR-889-5p, hsa-miR-890, hsa-miR-891a-3p, hsa-miR-891a-5p, hsa-miR-891b, hsa-miR-892a, hsa-miR-892b, hsa-miR-892c-3p,
hsa-miR-892c-5p, hsa-miR-9-3p, hsa-miR-9-5p, hsa-miR-920, hsa-miR-922, hsa-miR-924, hsa-miR-92a-1-5p, hsa-miR-92a-2-5p, hsa-miR-92a-3p, hsa-miR-92b-3p, hsa-miR-93-3p, hsa-miR-93-5p, hsa-miR-935, hsa-miR-936, hsa-miR-937-5p, hsa-miR-939-3p, hsa-miR-939-5p, hsa-miR-940, hsa-miR-941, hsa-miR-942-3p, hsa-miR-942-5p, hsa-miR-9500, hsa-miR-96-5p, hsa-miR-98-3p, hsa-miR-98-5p,
hsa-miR-99a-5p, hsa-miR-99b-3p, hsa-miR-99b-5p
